Organism: Mus musculus
Source: Gene Ontology annotations
Aspect: biological process
Evidence codes: IBA biological aspect of ancestor; IEA electronic annotation

Genes annotated directly (2):
- Parg (poly (ADP-ribose) glycohydrolase): involved in, IBA
- Tgds (TDP-glucose 4,6-dehydratase): involved in, IEA

Further genes annotated to more specific terms (39):
Cmah, Uggt2, Uggt1, Gfpt1, Extl2, Nans, Pmm1, Cmas, Pmm2, Uap1l1, Slc35c1, Fcsk, Gfpt2, Entpd5, Nanp, Nagk, Gne, Uap1, Mpi, B3galnt2, Ugdh, Fut8, Gmppa, Ugp2, Fuom,
Gnpda2, Uxs1, Galt, Hk1, Gmds, Csgalnact1, Gnpnat1, B4galnt2, Gmppb, Pgm3, Guk1, Gfus, Gnpda1, Fpgt

GO term: nucleotide-sugar metabolic process
The cellular chemical reactions and pathways involving nucleotide-sugars, any nucleotide-carbohydrate in which the distal phosphoric residue of a nucleoside 5'-diphosphate is in glycosidic linkage with a monosaccharide or monosaccharide derivative.
Identifier: GO:0009225
Synonyms: nucleotide-sugar metabolism
Parent terms: is a nucleoside phosphate metabolic process; is a carbohydrate derivative metabolic process
Child terms with annotated genes: UDP-alpha-D-glucose metabolic process (5); UDP-N-acetylglucosamine metabolic process (11); nucleotide-sugar biosynthetic process (27); UDP-N-acetylgalactosamine metabolic process (4); GDP-mannose metabolic process (10); UDP-D-xylose metabolic process (1); GDP-L-fucose metabolic process (7); CMP-N-acetylneuraminate metabolic process (5); UDP-glucuronate metabolic process (2)
